Organism: Homo sapiens
Source: Harmonizome dataset HMDB Metabolites of Enzymes
Set type: metabolite
Association: protein-metabolite associations by manual literature curation
Measurement: association by literature curation

Genes (34):
- APOA1 (apolipoprotein A1)
- APOA4 (apolipoprotein A4)
- APOA5 (apolipoprotein A5)
- APOB (apolipoprotein B)
- APOC3 (apolipoprotein C3)
- APOE (apolipoprotein E)
- CD36 (CD36 molecule (CD36 blood group))
- CEL (carboxyl ester lipase)
- CES1 (carboxylesterase 1)
- CETP (cholesteryl ester transfer protein)
- CPT1A (carnitine palmitoyltransferase 1A)
- CPT1B (carnitine palmitoyltransferase 1B)
- CPT2 (carnitine palmitoyltransferase 2)
- DGAT1 (diacylglycerol O-acyltransferase 1)
- DGAT2 (diacylglycerol O-acyltransferase 2)
- LIPA (lipase A, lysosomal acid type)
- LIPC (lipase C, hepatic type)
- LIPE (lipase E, hormone sensitive type)
- LIPF (lipase F, gastric type)
- LIPG (lipase G, endothelial type)
- LPL (lipoprotein lipase)
- MGLL (monoglyceride lipase)
- MOGAT1 (monoacylglycerol O-acyltransferase 1)
- MOGAT2 (monoacylglycerol O-acyltransferase 2)
- MOGAT3 (monoacylglycerol O-acyltransferase 3)
- MTTP (microsomal triglyceride transfer protein)
- P4HB (prolyl 4-hydroxylase subunit beta)
- PLB1 (phospholipase B1)
- PNLIP (pancreatic lipase)
- PNLIPRP1 (pancreatic lipase related protein 1)
- PNLIPRP2 (pancreatic lipase related protein 2 (gene/pseudogene))
- PNPLA3 (patatin like domain 3, 1-acylglycerol-3-phosphate O-acyltransferase)
- PNPLA4 (patatin like domain 4, phospholipase and triacylglycerol lipase)
- SLC27A1 (solute carrier family 27 member 1)

Set: TG(14:0/18:3(9Z,12Z,15Z)/22:4(7Z,10Z,13Z,16Z))
Link: http://www.hmdb.ca/metabolites/HMDB42772
